Disease: mitochondrial complex IV deficiency nuclear type 9
Species: Rattus norvegicus
Database: Alliance of Genome Resources disease annotations
Description: A COX deficiency, infantile mitochondrial myopathy that has material basis in homozygous mutation in the COA5 gene on chromosome 2q11.
Identifier: DOID:0080359
Synonyms: CEMCOX3; fatal infantile cardioencephalomyopathy due to cytochrome c oxidase (COX) deficiency-3; fatal infantile cardioencephalomyopathy due to cytochrome c oxidase deficiency 3; MC4DN9
Parent terms: is a COX deficiency, infantile mitochondrial myopathy; is a autosomal recessive disease
Evidence codes: IEA electronic annotation

Associated genes (1):
- Coa5 (cytochrome C oxidase assembly factor 5): implicated via orthology, IEA based on COA5 (Hsa)
